Organism: Homo sapiens
Source: Harmonizome dataset COSMIC Cell Line Gene Mutation Profiles
Set type: cell line
Association: gene-cell line associations by mutation of gene in cell line
Measurement: gene mutation by data aggregation

Genes (456):
AASDH, ABCA10, ABCA2, ABCG4, ACCSL, ACVRL1, ADAM33, ADAM9, ADAP1, ADAR, ADCY4, ADCY9, ADGB, ADGRG4, AHNAK, AKAP6, AKAP9, ALDH1L2, ANK3, ANKEF1, ANKRD11, ANKRD36, ANKRD36C, ANO1, ANO4,
ANO7, ARHGAP32, ARHGAP39, ARHGEF17, ARMC9, ARVCF, ASGR2, ASNS, ATAD2B, ATF2, ATP13A2, ATRIP, ATRNL1, BIN1, BLTP2, BPTF, BRD2, BTBD10, BTBD8, BTD, BUD13, C2CD3, C3, C6, CACNA1H,
CARMIL1, CATSPERG, CCAR1, CCDC146, CCDC86, CCNK, CCPG1, CD276, CD6, CD84, CDK15, CEBPZ, CELF2, CENPE, CENPM, CEP120, CEP152, CEP57, CEP83, CERS2, CFAP65, CHAT, CHD5, CHL1, CHST3,
CIC, CLLU1, CLNK, CLTCL1, CNGB3, COL11A1, COL18A1, COL4A2, COL4A3, COL6A5, COPZ2, CREG2, CRISP1, CRLF3, CRYBG1, CST2, CTBP1, CUBN, CUX2, CYLD, CYP21A2, DACT2, DAG1, DCAF12L1, DCLRE1A,
DDX46, DEPDC5, DHRS7B, DMBT1, DNAH11, DNAH17, DNAH7, DNAJC5, DNER, DNMBP, DNMT3L, DOCK1, DOP1A, DPP4, DYSF, E2F1, E2F3, E2F8, EBF1, ECT2, EGFLAM, EIF3D, ELL, ELOA2, EML6,
ENOX1, ENPP5, ENTREP1, EPB41L1, EPB41L3, EPPIN, ERH, EVPL, EXOC6, EYA2, FADS1, FAM135A, FAM8A1, FBXO28, FCER2, FCGR3B, FFAR4, FHOD3, FLT1, FNBP1, FNDC3B, FNDC4, FUT1, GABRA3, GALE,
GARIN3, GATA4, GBA1, GDF15, GGN, GGT1, GNB5, GNPTAB, GOSR2, GPATCH1, GPR4, GRAMD1A, GRB14, GRIA4, GRIN2C, GRK5, GRM5, GRM8, GSTM5, GTF2H4, GYG2, H1-2, H3C1, H3C12, HAL,
HAP1, HAPLN3, HCAR2, HEPHL1, HLA-C, HLA-DMA, HLA-DQA1, HLCS, HMCN1, HNRNPM, HS3ST3B1, HS6ST1, HSF5, HYDIN, ICE2, IFT54, IGSF3, IKBIP, IL16, IL22RA2, IL34, INO80D, ISLR, ITGA11, ITPR2,
KANSL1, KCNJ12, KCNJ16, KDM3A, KDM8, KIF13A, KIF1A, KIR2DL1, KIRREL3, KIT, KMT2A, KMT2D, KRTAP13-1, KSR2, LAMA1, LAMA3, LAMA5, LAMB2, LAMC2, LCOR, LGR6, LILRB5, LMTK2, LRIG2, LRP1,
LRP2, LRRC8C, LTBP1, LTN1, MACF1, MAN1C1, MANBA, MAPK15, MATN3, MC2R, MED25, METTL3, MEX3D, MGAT3, MGAT4C, MIER2, MIPOL1, MLLT6, MMP2, MNS1, MOS, MPPED2, MPRIP, MROH2B, MTCL1,
MTCL2, MTF2, MTMR4, MUC16, MUC21, MUC4, MYEOV, MYH4, MYH8, MYO10, MYO18B, MYO7A, N4BP2L2, NCOR2, NEDD4L, NEK3, NF1, NFRKB, NHSL3, NKAPL, NMT2, NPHP4, NR4A3, NRIP1, NTF3,
NTRK2, NUCLEOLIN, NUP210, NUP214, NWD2, OBSCN, OPLAH, OR10A4, OR3A2, OR51B2, OR52M1, OSBPL10, OTOA, OTOG, OXA1L, PALD1, PALLD, PCDH1, PCDH11X, PCDHA7, PCDHB16, PELI2, PER1, PER2, PES1,
PI4KA, PIGP, PIGU, PIK3C2G, PIPOX, PKD1, PKP2, PLA2G4E, PLXDC2, PNISR, PNMA8B, PPIL4, PPL, PPM1H, PRB1, PRICKLE2, PRIM1, PRIM2, PSMG2, PTCHD1, PTPN2, PWP1, PXDN, RAB2B, RAB35,
RBM5, RELN, RGMB, RHOH, RIMS2, RNASE7, RNF213, RP1L1, RPL3L, RPRD2, RPS13, RRBP1, RRM1, RRM2, RRP12, RYR1, SAAL1, SALL2, SALL3, SAMD4A, SAP130, SAV1, SCUBE2, SDC1, SDK1,
SEPTIN14, SGSM3, SIGLEC5, SIKE1, SLC22A6, SLC2A9, SLC30A8, SLC3A1, SLC45A4, SLCO2A1, SMIM3, SMTN, SNCAIP, SORBS2, SORCS2, SORL1, SOX6, SP2, SPATA1, SPG7, SPIN2B, SRCAP, SSX4, STRA6, STX18,
STXBP5, SULF2, SYT7, SYTL2, SZT2, TAB2, TAF4B, TBX10, TCF25, TCHH, TEKT3, TET2, TEX2, TFPT, TGM3, THADA, THEM5, THOC1, TICAM2, TKT, TMBIM6, TMEM132C, TMPRSS15, TNFRSF11B, TNNI3K,
TOLLIP, TP53, TPD52L1, TPTE, TRAK1, TRAPPC12, TRAPPC3L, TRHR, TRIOBP, TRPC4, TRPC6, TSC1, TSHZ3, TSLIG3C, TSNAXIP1, TTC7B, TTN, TUBG2, TULP4, UBQLN2, UFSP2, UGT1A3, UNC79, USP38, VARS2,
VGLL4, WASHC4, WASHC5, WDHD1, WDR87, YIPF7, ZC3H12C, ZC3H3, ZCCHC7, ZDHHC6, ZFR2, ZNF195, ZNF324, ZNF335, ZNF341, ZNF354B, ZNF441, ZNF493, ZNF528, ZNF550, ZNF561, ZNF574, ZNF592, ZNF596, ZNF664,
ZNF724, ZNF729, ZNF766, ZNF93, ZNF98, ZSWIM3

Set: HLE
Human lens epithelial cell line. (BRENDA Tissue and Enzyme Source Ontology, BTO_0003072)
